# GW493036X

Organism: Homo sapiens
Source: Probes & Drugs

Targets (21):
- DHCR24 (24-dehydrocholesterol reductase): inhibitor; biochemical pActivity 5.91
- GSK3A (glycogen synthase kinase 3 alpha): inhibitor; biochemical pActivity 6.4
- CSNK1A1 (casein kinase 1 alpha 1): inhibitor; biochemical pActivity 6.06
- RAB5C (RAB5C, member RAS oncogene family): inhibitor; biochemical pActivity 5.8
- CSNK1G1 (casein kinase 1 gamma 1): inhibitor; biochemical pActivity 6.14
- ADK (adenosine kinase): inhibitor; biochemical pActivity 5.75
- BCR (BCR activator of RhoGEF and GTPase): inhibitor; biochemical pActivity 6.56
- CLK2 (CDC like kinase 2): biochemical pActivity 8.0
- CDKL5 (cyclin dependent kinase like 5): inhibitor; biochemical pActivity 5.78
- CLK1 (CDC like kinase 1): inhibitor; biochemical pActivity 7.96
- PKN3 (protein kinase N3): inhibitor; biochemical pActivity 5.97
- ABL2 (ABL proto-oncogene 2, non-receptor tyrosine kinase): inhibitor; biochemical pActivity 6.32
- CIT (citron rho-interacting serine/threonine kinase): inhibitor; biochemical pActivity 6.76
- CSNK1G3 (casein kinase 1 gamma 3): inhibitor; biochemical pActivity 6.07
- CDK9 (cyclin dependent kinase 9): inhibitor; biochemical pActivity 6.81
- GSK3B (glycogen synthase kinase 3 beta): inhibitor; biochemical pActivity 6.27
- CLK4 (CDC like kinase 4): inhibitor; biochemical pActivity 8.79
- DYRK1A (dual specificity tyrosine phosphorylation regulated kinase 1A): inhibitor; biochemical pActivity 7.27
- RIPK2 (receptor interacting serine/threonine kinase 2): inhibitor; biochemical pActivity 6.0
- NQO2 (N-ribosyldihydronicotinamide:quinone dehydrogenase 2): inhibitor; biochemical pActivity 5.95
- CSNK1D (casein kinase 1 delta): inhibitor; biochemical pActivity 5.69
